Relations of Homo sapiens KRT10 in curated interaction databases, through Pathway Commons

KRT10 interacts with AAR2 (BioGRID) [PMID 28515276]; ACE2 (BioGRID) [PMID 36057605]; ACTB (HPRD) [PMID 16944923]; ACTN4 (HPRD) [PMID 16944923]; ADGRG2 (HPRD) [PMID 15174051]; ADRA1B (HPRD) [PMID 15174051]; ADRB2 (BioGRID) [PMID 23798571]; AGA (HPRD) [PMID 15174051]; AGR2 (BioGRID) [PMID 30575818]; AHNAK2 (BioGRID) [PMID 22939629]; AHSG (HPRD) [PMID 15174051]; AKT1 (BioGRID/HPRD) [PMID 11585925]; ALB (IntAct/BioGRID/HPRD) [PMID 15174051]; AMPD3 (HPRD) [PMID 15174051]; ANXA6 (HPRD) [PMID 16944923]; AP1M1 (HPRD) [PMID 15174051]; AP2M1 (BioGRID) [PMID 19380743]; AP4E1 (HPRD) [PMID 15174051]; APOA1 (HPRD) [PMID 15174051]; APOA2 (HPRD) [PMID 15174051]; APOA4 (HPRD) [PMID 15174051]; APOC1 (HPRD) [PMID 15174051]; APOC2 (HPRD) [PMID 15174051]; APOC3 (HPRD) [PMID 15174051]; APOE (HPRD) [PMID 15174051].
KRT10 interacts with ARAF (BioGRID) [PMID 29777862]; ARF1 (BioGRID) [PMID 35844135]; ARF5 (BioGRID) [PMID 35844135]; ARHGAP24 (BioGRID) [PMID 36168627]; ARIH2 (BioGRID) [PMID 31253590]; ARL10 (BioGRID) [PMID 35844135]; ARL16 (BioGRID) [PMID 35844135]; ARL3 (BioGRID) [PMID 35844135]; ARL4D (BioGRID) [PMID 35844135]; ASXL2 (BioGRID) [PMID 36180891]; ASXL3 (BioGRID) [PMID 36180891]; ATM (HPRD) [PMID 15174051]; BAP1 (BioGRID) [PMID 35446349]; BBC3 (HPRD) [PMID 15174051]; BTF3 (BioGRID) [PMID 33644029]; CABLES1 (HPRD) [PMID 15174051]; CAMTA1 (HPRD) [PMID 15174051]; CAND1 (IntAct/BioGRID) [PMID 21145461]; CBL (BioGRID) [PMID 19380743]; CDC45 (HPRD) [PMID 15174051]; CDCP1 (HPRD) [PMID 15174051]; CDK9 (BioGRID) [PMID 26209609]; CEP44 (HPRD) [PMID 15174051]; CFB (HPRD) [PMID 15174051]; CFD (HPRD) [PMID 15174051].
KRT10 interacts with CFH (HPRD) [PMID 15174051]; CFTR (IntAct) [PMID 22038833, 36012204]; CHD3 (BioGRID) [PMID 28977666]; CHD4 (BioGRID) [PMID 28977666]; CHKB (HPRD) [PMID 15174051]; CLCA2 (HPRD) [PMID 15174051]; CNOT1 (HPRD) [PMID 15174051]; COPS2 (BioGRID) [PMID 7776974]; COPS5 (IntAct/BioGRID) [PMID 21145461]; COPS6 (IntAct/BioGRID) [PMID 21145461]; CRB1 (HPRD) [PMID 15174051]; CRK (BioGRID) [PMID 19380743]; CROT (HPRD) [PMID 15174051]; CRY1 (BioGRID) [PMID 25756610]; CST3 (HPRD) [PMID 15174051]; CTBP1 (IntAct) [PMID 31041561]; CTSL (HPRD) [PMID 15174051]; CUL1 (IntAct/BioGRID) [PMID 21145461]; CUL2 (IntAct/BioGRID) [PMID 21145461]; CUL3 (IntAct/BioGRID) [PMID 21145461, 35563538]; CUL4A (IntAct/BioGRID) [PMID 21145461]; CUL4B (IntAct/BioGRID) [PMID 21145461]; CUL5 (IntAct/BioGRID) [PMID 21145461]; CYLD (BioGRID) [PMID 27591049]; DCD (HPRD) [PMID 15174051].
KRT10 interacts with DCPS (BioGRID) [PMID 29478914]; DCUN1D1 (IntAct/BioGRID) [PMID 21145461]; DDRGK1 (BioGRID) [PMID 32807901]; DDX24 (BioGRID) [PMID 35864588]; DDX39A (BioGRID) [PMID 32393512]; DDX39B (BioGRID) [PMID 35973989]; DDX3X (BioGRID) [PMID 34445801]; DERL1 (HPRD) [PMID 15174051]; DGKG (HPRD) [PMID 15174051]; DICER1 (HPRD) [PMID 15174051]; DIRAS2 (BioGRID) [PMID 35173535]; DMD (HPRD) [PMID 15174051]; DPP4 (BioGRID) [PMID 34709727]; EEF1D (BioGRID) [PMID 33029523]; EFTUD2 (BioGRID) [PMID 28515276]; EGFR (BioGRID) [PMID 28065597]; EIF3F (BioGRID) [PMID 31527668]; EIF4A3 (BioGRID) [PMID 23084401]; ELAVL1 (BioGRID) [PMID 22939629]; EMC4 (BioGRID) [PMID 27342126]; EPS15 (BioGRID) [PMID 19380743]; ESR1 (BioGRID) [PMID 20348541]; EVPL (HPRD) [PMID 8999895]; EZH2 (BioGRID) [PMID 36517590]; F2 (HPRD) [PMID 15174051].
KRT10 interacts with F7 (HPRD) [PMID 15174051]; FAF1 (BioGRID) [PMID 28443643]; FBP1 (BioGRID) [PMID 32041737]; FGA (HPRD) [PMID 15174051]; FGD5 (BioGRID) [PMID 33762435]; FLNA (HPRD) [PMID 16944923]; FN1 (IntAct/BioGRID/HPRD) [PMID 15174051, 19738201]; GABARAP (IntAct) [PMID 20562859]; GABARAPL1 (IntAct) [PMID 20562859]; GABARAPL2 (IntAct) [PMID 20562859]; GABBR1 (HPRD) [PMID 15174051]; GAN (BioGRID) [PMID 26460568]; GARIN5B (HPRD) [PMID 15174051]; GCN1 (HPRD) [PMID 15174051]; GFAP (HPRD) [PMID 15174051]; GJC2 (HPRD) [PMID 15174051]; GLE1 (BioGRID) [PMID 14645504]; GRAP2 (HPRD) [PMID 15174051]; GRB2 (BioGRID) [PMID 19380743]; GSN (HPRD) [PMID 15174051]; H3C1 (BioGRID) [PMID 36089195]; H3C10 (BioGRID) [PMID 36089195]; H3C11 (BioGRID) [PMID 36089195]; H3C12 (BioGRID) [PMID 36089195]; H3C2 (BioGRID) [PMID 36089195].
KRT10 interacts with H3C3 (BioGRID) [PMID 36089195]; H3C4 (BioGRID) [PMID 36089195]; H3C6 (BioGRID) [PMID 36089195]; H3C7 (BioGRID) [PMID 36089195]; H3C8 (BioGRID) [PMID 36089195]; HDAC2 (BioGRID) [PMID 30737378]; HDAC6 (BioGRID) [PMID 35676659]; HDGF (BioGRID) [PMID 21907836]; HEXIM1 (BioGRID) [PMID 29845934]; HMGN3 (BioGRID) [PMID 7776974]; HNF4A (BIND) [PMID 14988562]; HNRNPA1 (BioGRID) [PMID 25324306]; HP (HPRD) [PMID 15174051]; HPX (HPRD) [PMID 15174051]; IGDCC4 (HPRD) [PMID 15174051]; IGHA1 (IntAct) [PMID 15174051]; IGHG1 (IntAct/HPRD) [PMID 15174051]; IGKC (HPRD) [PMID 15174051]; INPPL1 (BioGRID) [PMID 19380743]; INS (BioGRID) [PMID 32457219]; INSIG2 (BioGRID) [PMID 32322062]; IQCB1 (BioGRID) [PMID 21565611]; ITGA2 (HPRD) [PMID 15174051]; ITGA4 (BioGRID) [PMID 22623428]; ITGB5 (HPRD) [PMID 15174051].
KRT10 interacts with ITIH1 (HPRD) [PMID 15174051]; JARID2 (HPRD) [PMID 15174051]; JMJD1C (BioGRID) [PMID 7776974]; KAT6A (BioGRID) [PMID 36180891]; KBTBD4 (BioGRID) [PMID 33417871]; KCNMA1 (HPRD) [PMID 15174051]; KCTD10 (BioGRID) [PMID 31280863]; KCTD9 (BioGRID) [PMID 36055981]; KIF11 (BioGRID) [PMID 7776974]; KLK3 (HPRD) [PMID 15174051]; KRT1 (IntAct/BioGRID/HPRD) [PMID 15174051, 16944923, 22939629, 26344197, 27595935]; KRT13 (HPRD) [PMID 15174051]; KRT14 (HPRD) [PMID 15174051]; KRT16 (BioGRID/HPRD) [PMID 15174051, 26344197]; KRT17 (BioGRID) [PMID 29859926]; KRT2 (BioGRID) [PMID 22939629, 26344197]; KRT5 (BioGRID/HPRD) [PMID 15174051, 26344197]; KRT6A (HPRD) [PMID 15174051]; KRT6B (HPRD) [PMID 15174051]; KRT77 (BioGRID) [PMID 26344197]; KRT8 (HPRD) [PMID 16944923]; KRT9 (HPRD) [PMID 15174051]; LARP7 (BioGRID) [PMID 29845934]; LAT (HPRD) [PMID 15174051]; LDB3 (HPRD) [PMID 15174051].
KRT10 interacts with LRRC31 (BioGRID) [PMID 33005030]; LRRC59 (BioGRID) [PMID 32788342]; LRRK2 (IntAct) [PMID 31046837]; MAGOH (BioGRID) [PMID 23084401]; MAP1LC3A (IntAct) [PMID 20562859]; MAP1LC3B (IntAct/BioGRID) [PMID 20562859, 31006538]; MAPK6 (BioGRID) [PMID 26972000]; MAPT (IntAct) [PMID 35063084]; MDM2 (BioGRID) [PMID 31626786]; MECR (BioGRID) [PMID 9795230]; MED1 (BioGRID) [PMID 7776974]; MEPCE (BioGRID) [PMID 29845934]; METTL14 (IntAct/BioGRID) [PMID 29507755]; METTL3 (IntAct/BioGRID) [PMID 29507755]; MIA2 (HPRD) [PMID 15174051]; MINDY4 (BioGRID) [PMID 29795372]; MME (IntAct/BioGRID) [PMID 17342744]; MN1 (BioGRID) [PMID 31839203]; MYC (BioGRID) [PMID 35013218]; MYCN (BioGRID) [PMID 35013218]; MYL4 (HPRD) [PMID 15174051]; NCOA3 (HPRD) [PMID 15174051]; NDN (BioGRID) [PMID 32529326]; NEDD8 (IntAct/BioGRID) [PMID 21145461]; NFKBIB (BioGRID) [PMID 7776974].
KRT10 interacts with NLRC4 (HPRD) [PMID 15174051]; NMRAL1 (BioGRID) [PMID 31796584]; NPHS1 (HPRD) [PMID 15174051]; NR2C2 (BioGRID) [PMID 30463901]; OBSL1 (HPRD) [PMID 15174051]; OGT (BioGRID) [PMID 32994395]; OR2T6 (HPRD) [PMID 15174051]; OR3A2 (HPRD) [PMID 15174051]; OR8D2 (HPRD) [PMID 15174051]; PALB2 (HPRD) [PMID 15174051]; PAN2 (BioGRID) [PMID 23398456]; PCDH1 (HPRD) [PMID 15174051]; PCED1B (HPRD) [PMID 15174051]; PDE4B (HPRD) [PMID 15174051]; PDZRN4 (HPRD) [PMID 15174051]; PEG3 (HPRD) [PMID 15174051]; PF4V1 (HPRD) [PMID 15174051]; PHB1 (BioGRID) [PMID 27025967]; PHGDH (BioGRID) [PMID 36147463]; PIAS1 (BioGRID) [PMID 34537242]; PIGR (BioGRID) [PMID 34638806]; PIH1D1 (BioGRID) [PMID 28515276]; PIK3R1 (IntAct) [PMID 16966610]; PIK3R2 (BioGRID) [PMID 19380743]; PLA2G4F (HPRD) [PMID 15174051].
KRT10 interacts with PLAG1 (HPRD) [PMID 15174051]; PLEC (HPRD) [PMID 16944923]; POU5F1 (BioGRID) [PMID 21151833]; POU6F2 (HPRD) [PMID 15174051]; PPBP (HPRD) [PMID 15174051]; PPP1R15A (IntAct) [PMID 29109149]; PPP2R2B (IntAct) [PMID 19156129]; PRG4 (HPRD) [PMID 15174051]; PRKCZ (BioGRID/HPRD) [PMID 11585925]; PRKN (BioGRID) [PMID 35256949]; PRPF8 (BioGRID) [PMID 28515276]; PRSS1 (BioGRID) [PMID 26344197]; PRSS3 (HPRD) [PMID 15174051]; PTMA (BioGRID) [PMID 30719818]; QTRT2 (HPRD) [PMID 15174051]; RANBP2 (HPRD) [PMID 15174051]; RANBP3 (HPRD) [PMID 15174051]; RC3H1 (BioGRID) [PMID 30209976]; RC3H2 (BioGRID) [PMID 30209976]; RESF1 (HPRD) [PMID 15174051]; RICTOR (IntAct) [PMID 17461779]; RIN3 (IntAct/BioGRID) [PMID 32552912]; RLF (HPRD) [PMID 15174051]; RNF208 (BioGRID) [PMID 31862882]; RNF31 (BioGRID) [PMID 27545878].
KRT10 interacts with RNF8 (BioGRID) [PMID 35831895]; RPS6KB2 (BioGRID) [PMID 25324306]; RPS9 (IntAct) [PMID 17461779]; RYR2 (HPRD) [PMID 15174051]; SACS (HPRD) [PMID 15174051]; SCAF1 (HPRD) [PMID 15174051]; SCN5A (HPRD) [PMID 15174051]; SEC61B (HPRD) [PMID 15174051]; SEMA6C (HPRD) [PMID 15174051]; SERPING1 (HPRD) [PMID 15174051]; SETX (HPRD) [PMID 15174051]; SFN (BioGRID) [PMID 17361185]; SGO2 (HPRD) [PMID 15174051]; SH3BP5 (HPRD) [PMID 15174051]; SHC1 (BioGRID) [PMID 19380743]; SIRPA (BioGRID) [PMID 19299420]; SLA2 (HPRD) [PMID 15174051]; SLC16A11 (IntAct) [PMID 28666119]; SLC1A5 (HPRD) [PMID 15174051]; SLC25A13 (HPRD) [PMID 15174051]; SLC9A8 (HPRD) [PMID 15174051]; SMAD3 (IntAct/HPRD) [PMID 15527767]; SNAPIN (BioGRID) [PMID 23414517]; SORBS3 (HPRD) [PMID 15174051]; SPAST (HPRD) [PMID 15174051].
KRT10 interacts with SPATA31A7 (HPRD) [PMID 15174051]; SPTAN1 (HPRD) [PMID 16944923]; SRC (IntAct/BioGRID) [PMID 17868192]; ST13 (HPRD) [PMID 15174051]; THRAP3 (HPRD) [PMID 15174051]; TIAM1 (HPRD) [PMID 15174051]; TJP1 (IntAct/BioGRID/HPRD) [PMID 16944923]; TLN2 (HPRD) [PMID 15174051]; TMEM115 (HPRD) [PMID 15174051]; TNF (BioGRID) [PMID 27545878]; TNIP2 (BioGRID) [PMID 27609421]; TRAF3IP1 (IntAct/BioGRID) [PMID 20391533]; TRAF6 (BioGRID) [PMID 27507811]; TRAPPC11 (HPRD) [PMID 15174051]; TRIM31 (BioGRID) [PMID 34650049]; TRIM37 (BioGRID) [PMID 33194618]; TRIM67 (BioGRID) [PMID 36215168]; TRIP10 (BioGRID) [PMID 7776974]; TRIP11 (BioGRID) [PMID 7776974]; TRIP4 (BioGRID) [PMID 7776974]; TRIP6 (BioGRID) [PMID 7776974]; TSC22D1 (HPRD) [PMID 15174051]; TTN (HPRD) [PMID 15174051]; TTPAL (HPRD) [PMID 15174051]; TTR (HPRD) [PMID 15174051].
KRT10 interacts with TUBA1C (HPRD) [PMID 16944923]; TUBB (HPRD) [PMID 16944923]; TUBB4A (HPRD) [PMID 16944923]; UBASH3B (BioGRID) [PMID 19380743]; UCHL5 (BioGRID) [PMID 21800051]; UFL1 (BioGRID) [PMID 32807901]; VCAM1 (IntAct/BioGRID) [PMID 19738201, 22623428]; VCP (BioGRID) [PMID 35562734]; VIM (HPRD) [PMID 16944923]; VIRMA (BioGRID) [PMID 29507755]; WTAP (IntAct/BioGRID) [PMID 29507755]; YME1L1 (IntAct) [PMID 31617661]; ZNF232 (HPRD) [PMID 15174051]; ZNF292 (HPRD) [PMID 15174051]; ZNHIT3 (BioGRID) [PMID 7776974]; ZRANB1 (BioGRID) [PMID 35944360]; ZUP1 (BioGRID) [PMID 29563501].
KRT10 is in a complex with KRT1 (IntAct) [PMID 14681455, 26181054, 27595935].